SERPING1 (Homo sapiens): relations recorded in MSigDB transcription factor motif sets

SERPING1 has its expression controlled by CUX1; HNF1A; PAX2; STAT1; STAT3; STAT5A; STAT5B; TAL1; TCF3.